filamentous growth of a population of unicellular organisms in response to neutral pH
Candida tropicalis MYA-3404, Gene Ontology annotations

The process in which a group of unicellular organisms grow in a threadlike, filamentous shape in response to a neutral pH (pH close to 7) stimulus.

Identifier: GO:0036178
Parent terms: is a response to neutral pH; is a filamentous growth of a population of unicellular organisms in response to pH
Aspect: biological process
Evidence codes: IEA electronic annotation

Genes annotated directly: acts upstream of or within, IEA (58):
TOP2, MOB2, PMT4, SOG2, KIC1, ASH1, PGA59, VPS28, SIT4, PMT2, GDA1, CBK1, CTRG_05694, KRE5, RBR1, KEM1, UME6, INP51, PSD1, MNN2, SFL2, CSH3, VPS36, SNF2, SSK1,
RIM9, SSY1, SRV2, HGC1, CPH2, SUR7, CTRG_01728, SSU81, RCK2, MSS11, YAK1, CWT1, RIM101, ASC1, CCN1, PTC8, SWI1, PMT6, CTN3, VPS22, MP65, RIM21, HYM1, OLE1, SRR1,
GPA2, NOT4, SNF7, BMH1, HGT12, VPS20, GCN4, CAS4
